regulation of nitrogen utilization
Candida dubliniensis CD36, Gene Ontology annotations

Any process that modulates the frequency, rate or extent of nitrogen utilization.

Identifier: GO:0006808
Parent terms: is a regulation of response to nutrient levels
Regulates: regulates nitrogen utilization
Aspect: biological process
Evidence codes: IEA electronic annotation

Genes annotated directly (1):
- HRK1 (putative serine/threonine protein kinase): acts upstream of or within, IEA
